Organism: Homo sapiens
Source: miEAA, GO Annotations indirect mature

microRNAs (118):
hsa-miR-208a-5p hsa-miR-6788-5p hsa-miR-4721 hsa-miR-6883-5p hsa-miR-6871-5p hsa-miR-632 hsa-miR-6894-5p hsa-miR-497-5p hsa-miR-510-5p hsa-miR-4514 hsa-miR-1294 hsa-miR-208b-5p hsa-miR-6828-3p hsa-miR-15b-5p hsa-miR-3133 hsa-miR-518a-5p hsa-miR-346 hsa-miR-195-5p hsa-miR-7106-5p hsa-miR-887-5p hsa-miR-32-5p hsa-miR-4755-5p hsa-miR-25-3p hsa-miR-1255b-2-3p hsa-miR-6785-5p
hsa-miR-363-3p hsa-miR-4468 hsa-miR-143-3p hsa-miR-15a-5p hsa-miR-6799-5p hsa-miR-6756-3p hsa-miR-6734-3p hsa-miR-451b hsa-miR-6513-5p hsa-miR-527 hsa-miR-211-5p hsa-miR-3127-3p hsa-miR-7974 hsa-miR-4692 hsa-miR-4288 hsa-miR-1276 hsa-miR-6740-5p hsa-miR-3929 hsa-miR-485-5p hsa-miR-6769a-3p hsa-miR-4695-5p hsa-miR-5586-3p hsa-miR-3689b-3p hsa-miR-1910-3p hsa-miR-4770
hsa-miR-30c-2-3p hsa-miR-767-3p hsa-miR-197-3p hsa-miR-204-5p hsa-miR-4675 hsa-miR-454-5p hsa-miR-30b-3p hsa-miR-16-5p hsa-miR-3913-5p hsa-miR-4668-3p hsa-miR-3122 hsa-miR-6773-3p hsa-miR-607 hsa-miR-512-5p hsa-miR-383-3p hsa-miR-6884-3p hsa-miR-15a-3p hsa-miR-4768-3p hsa-miR-6826-3p hsa-miR-5006-3p hsa-miR-6879-3p hsa-miR-3120-5p hsa-miR-3667-3p hsa-miR-3622b-3p hsa-miR-367-3p
hsa-miR-623 hsa-miR-5695 hsa-miR-3622a-3p hsa-miR-362-5p hsa-miR-6847-5p hsa-miR-4478 hsa-miR-92b-3p hsa-miR-4446-3p hsa-miR-4316 hsa-miR-4708-5p hsa-miR-2467-3p hsa-miR-450a-1-3p hsa-miR-501-5p hsa-miR-137-3p hsa-miR-4741 hsa-miR-4529-5p hsa-miR-4673 hsa-miR-149-3p hsa-miR-6779-5p hsa-miR-4645-5p hsa-miR-92a-3p hsa-miR-4433a-3p hsa-miR-4677-3p hsa-miR-3664-3p hsa-miR-548aw
hsa-miR-3197 hsa-miR-6884-5p hsa-miR-424-5p hsa-miR-6765-3p hsa-miR-6088 hsa-miR-3689a-3p hsa-miR-500b-5p hsa-miR-3689c hsa-miR-4728-5p hsa-miR-6838-5p hsa-miR-30c-1-3p hsa-miR-665 hsa-miR-3140-3p hsa-miR-335-5p hsa-miR-6780a-5p hsa-miR-1273h-5p hsa-miR-6511a-5p hsa-miR-330-3p

microRNA set: fucose binding (GO:0042806)
